regulation of transcription by RNA polymerase I
Bos taurus, Gene Ontology annotations

Any process that modulates the frequency, rate or extent of transcription mediated by RNA polymerase I.

Identifier: GO:0006356
Synonyms: regulation of transcription from Pol I promoter; regulation of transcription from RNA polymerase I promoter
Parent terms: is a regulation of DNA-templated transcription
Regulates: regulates transcription by RNA polymerase I
Child terms with annotated genes: negative regulation of transcription by RNA polymerase I (4); positive regulation of transcription by RNA polymerase I (23); regulation of transcription of nucleolar large rRNA by RNA polymerase I (13)
Aspect: biological process
Evidence codes: IBA biological aspect of ancestor; IEA electronic annotation

Genes annotated directly (2):
- BNC1 (basonuclin zinc finger protein 1): involved in, IBA; IEA
- PRR7 (proline rich 7, synaptic): involved in, IEA

Further genes annotated to more specific terms (26):
PWP1, WDR75, F1MP59, HEATR1, DHX33, SIRT7, LYAR, SMARCB1, MACROH2A1, CARM1, NOP53, NUCLEOLIN, RASL11A, SMARCA4, CREBBP, MTOR, NOL11, EIF2AK3, WDR43, ERBB2, UTP15, G3N2A6, MARS1, SMARCA5, PIH1D1,
IPPK
